Organism: Homo sapiens
Source: Enrichr library Elsevier Pathway Collection
Set type: genes taking part in a curated pathway
Resource: http://www.transgene.ru/disease-pathways/

Genes (9):
SDHD, FH, SDHC, IDH1, SDHAF2, SDHB, MT-CO1, IDH2, SDHA

Gene set: Proteins with Altered Expression in Cancer Metabolic Reprogramming (Krebs Cycle)
